Set: generalized muscle weakness
Species: Homo sapiens
Database: Harmonizome dataset HPO Gene-Disease Associations
Description: Generalized weakness or decreased strength of the muscles, affecting both distal and proximal musculature. (Human Phenotype Ontology, HP_0003324)
Link: http://compbio.charite.de/hpoweb/showterm?id=HP:0003324
Set type: phenotype
Association: gene-phenotype associations by mapping disease genes to disease phenotypes
Measurement: association by data aggregation

Genes (30):
- MTM1 (myotubularin 1)
- AARS2 (alanyl-tRNA synthetase 2, mitochondrial)
- TPM3 (tropomyosin 3)
- HADHB (hydroxyacyl-CoA dehydrogenase trifunctional multienzyme complex subunit beta)
- SLC12A3 (solute carrier family 12 member 3)
- MYH7 (myosin heavy chain 7)
- DSE (dermatan sulfate epimerase)
- POLG (DNA polymerase gamma, catalytic subunit)
- TTN (titin)
- CHRND (cholinergic receptor nicotinic delta subunit)
- CHRNB1 (cholinergic receptor nicotinic beta 1 subunit)
- FGF23 (fibroblast growth factor 23)
- RYR1 (ryanodine receptor 1)
- HADHA (hydroxyacyl-CoA dehydrogenase trifunctional multienzyme complex subunit alpha)
- CHRNE (cholinergic receptor nicotinic epsilon subunit)
- FKRP (fukutin related protein)
- SELENON (selenoprotein N)
- ACTA1 (actin alpha 1, skeletal muscle)
- KCNJ1 (potassium inwardly rectifying channel subfamily J member 1)
- POMGNT1 (protein O-linked mannose N-acetylglucosaminyltransferase 1 (beta 1,2-))
- COLQ (collagen like tail subunit of asymmetric acetylcholinesterase)
- CHRNA1 (cholinergic receptor nicotinic alpha 1 subunit)
- PLA2G6 (phospholipase A2 group VI)
- POMT2 (protein O-mannosyltransferase 2)
- SLC12A1 (solute carrier family 12 member 1)
- PLEC (plectin)
- NEB (nebulin)
- CLCNKB (chloride voltage-gated channel Kb)
- CAVIN1 (caveolae associated protein 1)
- SLC25A4 (solute carrier family 25 member 4)
